Organism: Mus musculus
Source: Enrichr library MGI Mammalian Phenotype 2017
Set type: genes associated with a phenotype

Genes (18):
- Bmp5 (bone morphogenetic protein 5)
- Casp3 (caspase 3)
- Cdh23 (cadherin related 23 (otocadherin))
- Cib2 (calcium and integrin binding family member 2)
- Col9a2 (collagen, type IX, alpha 2)
- Dlx6 (distal-less homeobox 6)
- Elmod1 (ELMO/CED-12 domain containing 1)
- Fgf10 (fibroblast growth factor 10)
- Fgf3 (fibroblast growth factor 3)
- Hoxa2 (homeobox A2)
- Tbx1 (T-box 1)
- Marveld2 (MARVEL (membrane-associating) domain containing 2)
- Mks1 (MKS transition zone complex subunit 1)
- Nptn (neuroplastin)
- Shh (sonic hedgehog signaling molecule)
- Tmc1 (transmembrane channel-like gene family 1)
- Tub (TUB bipartite transcription factor)
- Tyrp1 (tyrosinase-related protein 1)

Set: MP:0002102 abnormal ear morphology
